Organism: Homo sapiens
Source: DIANA-TarBase v9 (part 2 of 2)

Targets supported by Microarrays, continued:
CHRNA4, CHRNB3, CHRNG, CHST13, CHST6, CIITA, CILP2, CIMAP1A, CIMAP1B, CIROZ, CITED1, CKLF, CKM, CKMT2, CLDN7, CLDND2, CLEC10A, CLEC11A, CLIC1, CLIC3, CLIP2, CLPTM1, CLSTN3, CLU, CMC1,
CNDP2, CNFN, CNGA4, CNGB1, CNOT3, CNPY3, COA1, COA4, COL17A1, COL18A1, COL22A1, COL23A1, COL27A1, COL6A1, COL6A2, COL9A3, COMMD1, COMMD5, COMP, COPE, COPS9, CORO1A, COX14, COX20, COX4I2,
COX5B, COX6B1, COX7A1, COX7B2, COX8A, COXFA4L2, CPA1, CPLX1, CPN1, CPNE6, CPNE9, CPT2, CPXM1, CRACDL, CRACR2B, CRAMP1, CREG2, CRIP1, CRIP2, CRIP3, CRNN, CRYAA, CRYAB, CRYBA2, CRYBA4,
CRYBB3, CRYGC, CRYGD, CSHL1, CST1, CST2, CST3, CST7, CST9L, CSTA, CT62, CTAG2, CTF1, CTHRC1, CTRC, CTSE, CTSL, CTSV, CTSW, CTSZ, CTU2, CTXN1, CUEDC1, CXCL1, CXCL10,
CXCL14, CXCL16, CXCL8, CXCR3, CXXC5, CYB561D2, CYP27B1, CYP27C1, CYP2E1, CYP2W1, CYP46A1, CYP8B1, D2HGDH, DAB2IP, DACT2, DACT3, DAGLA, DAPK3, DBH, DCAF15, DCAF17, DCLK3, DCTN3, DCXR, DDAH2,
DDIT4, DDIT4L, DDX4, DDX42, DDX51, DDX6, DEFA4, DEFA6, DEFB1, DEFB124, DEGS2, DGCR6L, DGKA, DGKE, DGKQ, DHRS2, DHRS7C, DHX34, DHX37, DICER1, DIPK1B, DIPK2A, DIRAS1, DISP1, DISP2,
DKK4, DKKL1, DLEC1, DLG4, DLK1, DLL1, DLL3, DLX5, DMBT1, DMPK, DMRTA1, DNAAF6, DNAH1, DNAH17, DNAH8, DNAJB8, DNAJC10, DNAJC12, DNAJC15, DNALI1, DNASE2, DNPH1, DOCK6, DOHH, DOK1,
DOK4, DOK6, DPEP1, DPEP3, DPF3, DPH3, DPM3, DPP4, DPY19L2, DPY19L3, DPYSL4, DRD4, DSE, DUOXA2, DUSP13B, DUSP15, DUSP21, DUSP23, DUSP26, DUSP9, DYNLL2, DYNLT2B, DYRK1B, E2F8, EBF3,
EBF4, EBP, ECE2, ECHDC3, ECI1, ECRG4, EDA2R, EDF1, EEF1AKMT3, EFCAB12, EFEMP1, EFNA1, EFNA2, EGFL7, EGLN2, EGLN3, EIF1AY, ELANE, ELAVL3, ELMO3, ELOB, EMD, EMILIN1, EML2, EMX1,
ENDOG, ENG, ENHO, ENPP7, ENSA, ENSG00000206549, ENSG00000259060, EOGT, EOLA1, EOLA2, EPN3, EPPK1, EPS8L2, EPSTI1, EPX, ERBB2, ERF, ERGIC1, ERP29, ETFB, ETV2, EVA1B, EVC2, EVI5L, EVPL,
EVX1, EXD3, EXOC3L4, EXTL1, EYA2, F10, F12, FAAP20, FABP1, FADD, FAIM, FAM107A, FAM110D, FAM131A, FAM151A, FAM181B, FAM184B, FAM186B, FAM187B, FAM215A, FAM216B, FAM221B, FAM229A, FAM241B, FAM47A,
FAM47B, FAM47C, FAM53A, FAM89B, FAM90A1, FAP, FASN, FAT2, FBLIM1, FBP1, FBXL15, FBXL19, FBXL6, FBXL8, FBXL9P, FBXO2, FBXO24, FBXO44, FCER2, FCGRT, FCN3, FERMT2, FES, FEZF2, FFAR1,
FFAR2, FGF10, FGF16, FGF18, FGF21, FGF22, FGF4, FGF8, FGFR2, FGFR4, FGFRL1, FHIT, FIBCD1, FIS1, FKBP1A, FKBP1B, FKBP2, FLT3LG, FLT4, FLYWCH2, FMC1, FN3K, FNDC11, FOLR3, FOSB,
FOXA2, FOXB1, FOXC2, FOXD3, FOXD4, FOXE1, FOXF2, FOXG1, FOXK1, FOXO1, FOXO4, FOXO6, FOXS1, FREY1, FSCN2, FSTL3, FUOM, FUT1, FUT2, FUT5, FUT7, FUT8, FUZ, FXYD5, FXYD7,
FYTTD1, FZD9, FZR1, G0S2, GABRD, GABRR1, GADD45G, GAGE1, GAL3ST2, GAL3ST3, GALK1, GALNT17, GALNT7, GALNT9, GALR2, GANC, GAS1, GAS2, GAS6, GATA1, GATA2, GATA5, GATD1-DT, GCC1, GCG,
GCKR, GCNT7, GDAP1L1, GDF15, GDPD1, GFER, GFI1B, GFRA2, GGN, GGT5, GHRH, GIMAP1, GIMAP4, GIMAP7, GINS4, GIP, GIPC3, GJB1, GJC2, GJD4, GLCCI1, GLDC, GLI4, GLIPR2, GLIS2,
GLTPD2, GLYCTK, GMFG, GMPR, GNA15, GNAI2, GNAL, GNAZ, GNG3, GNG5, GNG8, GNL3, GNMT, GOPC, GP1BA, GP9, GPAT2, GPC1, GPC1-AS1, GPC2, GPER1, GPHA2, GPR137, GPR143, GPR150,
GPR162, GPR173, GPR180, GPR25, GPR26, GPR35, GPR37L1, GPR39, GPR68, GPR78, GPR84, GPR87, GPS2, GPX7, GRAP, GRIK5, GRIN1, GRIN3B, GRINA, GRM1, GRM4, GSC2, GSDMB, GSDMD, GSTT2,
GTF2F1, GTF2H4, GTPBP10, GTPBP2, GTSF1, GUCY2D, GUCY2F, GUSB, GYPC, GZMA, GZMB, GZMM, H1-0, H1-4, H1-7, H2AC25, H2AX, H2BC11, H3C11, H4C13, H4C7, HAND2, HAP1, HAS1, HBM,
HBQ1, HBZ, HCAR3, HCK, HCST, HDAC10, HEBP2, HEMGN, HES4, HES6, HES7, HFE, HHATL, HIC2, HINT2, HIVEP3, HK3, HLA-B, HLA-C, HLA-DQB2, HLA-E, HLA-G, HLX, HMCN2, HMGB4,
HMHB1, HMX2, HNF1A, HOMER3, HOXB13, HOXB5, HOXB8, HOXC12, HOXD10, HOXD12, HOXD13, HOXD9, HP, HPN, HRCT1, HS3ST1, HS3ST3B1, HS6ST1, HSD17B1, HSD17B14, HSD17B6, HSD17B8, HSF2, HSF4, HSP90AB1,
HSPA12B, HSPB1, HSPB9, HTN3, HYI, ICAM1, ICAM2, ID1, ID2, ID3, IDH3A, IDUA, IER3, IFI27, IFI27L1, IFI27L2, IFI35, IFI44, IFI44L, IFI6, IFIT1, IFIT3, IFIT5, IFITM1, IFITM10,
IFITM2, IFITM3, IFNA8, IFNB1, IFNGR1, IFT27, IFT70B, IFTAP, IGDCC3, IGFALS, IGFBP2, IGFBP4, IGFBP6, IGFL1, IGFN1, IGLL1, IGSF21, IKZF2, IL13RA1, IL17B, IL17F, IL17RC, IL17RE, IL22RA2, IL26,
IL32, IL36G, IL36R, IL38, IL4I1, IL9R, IMPA2, INA, INAVA, INHA, INHBB, INHBE, INMT, INO80E, INPP5J, INSL3, INSL6, INSRR, INTS1, IRAK1BP1, IRF3, IRF7, IRX3, ISG15, ISLR2,
ISOC1, ISOC2, ISX, ISYNA1, ITGA2B, ITGA7, ITGB1BP1, ITGB2, ITGB5, ITGB7, ITGBL1, ITIH1, ITIH3, ITIH5, ITLN1, IZUMO1, IZUMO4, JADE2, JAG2, JAK3, JAKMIP3, JOSD2, KAZALD1, KAZN, KCNA10,
KCNA5, KCNC2, KCNF1, KCNH1, KCNIP1, KCNIP2, KCNJ11, KCNJ2, KCNK12, KCNK13, KCNK15, KCNK5, KCNK7, KCNN3, KCNN4, KCNQ2, KCNQ4, KCNS3, KCNT1, KCTD11, KCTD3, KDF1, KDM1B, KDM4B, KEL,
KHDC3L, KHK, KIAA1586, KIF12, KIF19, KIF1A, KIFC1, KIFC3, KIR2DL4, KISS1R, KLF13, KLF2, KLF4, KLHDC7B, KLHL22, KLHL35, KLK11, KLK14, KLK15, KLK2, KLRC3, KLRG1, KMT5C, KNDC1, KREMEN1,
KRT1, KRT13, KRT14, KRT15, KRT16, KRT19, KRT24, KRT3, KRT31, KRT33A, KRT77, KRT8, KRT81, KRTAP7-1, KYAT1, L3MBTL1, LAG3, LAIR2, LAMA4, LAMC3, LAMP1, LAMTOR2, LAMTOR4, LARGE1, LBX1,
LCAT, LCN1, LCN2, LDB3, LDHD, LDLRAD4, LEFTY1, LEMD1, LENEP, LGALS1, LGALS2, LGI3, LGI4, LGMN, LGR4, LGR6, LHX1, LHX3, LHX4, LHX5, LILRA2, LILRA5, LILRA6, LILRB1, LIM2,
LIMD2, LIME1, LIMK1, LIMS2, LIN7B, LINC00304, LINC01169, LINC01551, LINC01565, LINC02610, LINC02716, LINC03040, LIPC, LKAAEAR1, LMAN1, LMBR1L, LMCD1, LMLN, LMNTD2, LMO2, LMTK1, LMX1B, LOC730098, LOX, LOXHD1,
LOXL1, LRATD1, LRATD2, LRFN2, LRFN4, LRP12, LRP3, LRRC3, LRRC38, LRRC43, LRRC45, LRRC4B, LRRC56, LRRC69, LRRN4, LRTM2, LSMEM2, LTB4R2, LTBP4, LTC4S, LYG2, LYNX1, LYPD1, LYPD3, LYPLA2,
LYSMD1, LZTS1, MAB21L4, MAG, MAGEA1, MAGEC2, MALL, MAMDC4, MAP1S, MAP2K7, MAP3K10, MAP3K19, MAPK11, MAPK3, MAPK4, MAPK8IP1, MARCHF10, MARVELD3, MASP2, MATCAP1, MATK, MATN4, MAX, MC1R, MDFI,
MEAK7, MED31, MEF2D, MEI1, MEIOC, METRN, METRNL, METTL27, MEX3D, MFAP2, MGAM, MGAT3, MIA2, MICB, MICOS13, MICU3, MIDN, MIEF2, MIEN1, MIOX, MIR3667HG, MIRLET7BHG, MIX23, MIXL1, MLC1,
MLN, MMAB, MMP17, MMP28, MMP7, MMP9, MOCS3, MOGAT3, MOS, MOSPD3, MPG, MPIG6B, MPPED1, MPPED2, MRGPRX2, MRGPRX3, MROH2B, MRPL12, MRPL19, MRPL23, MRPL28, MRPL33, MRPL40, MRPL41, MRPL52,
MRPL54, MRPL55, MRTO4, MS4A15, MSC, MSH3, MSH4, MSI1, MSLN, MSRB2, MT1F, MT1X, MT2A, MTUS2, MUC16, MUC3A, MUC5AC, MUC6, MVD, MX2, MXRA7, MYBPC2, MYBPH, MYCN, MYF5,
MYH14, MYH15, MYH2, MYH6, MYH7B, MYL6B, MYL9, MYO1F, MYO1G, MYOM2, MYRF, MYSM1, MZB1, MZT2B, NAA10, NAA38, NAA50, NACC2, NAPA, NAPRT, NAPSA, NAT16, NCDN, NCEH1, NCF2,
NCR2, NDRG4, NDST1, NDUFA13, NDUFAF2, NDUFAF8, NDUFB10, NDUFB11, NDUFB7, NDUFB9, NDUFS7, NECTIN4, NEDD1, NEDD8, NEFL, NEK2, NEU4, NFE2, NFU1, NGB, NGEF, NGF, NGFR, NICOL1, NKG7,
NKPD1, NKX1-1, NKX2-5, NKX6-2, NLGN2, NLRC4, NLRP11, NLRP13, NLRP14, NLRP4, NLRP6, NLRP9, NMB, NMI, NMRK2, NMU, NMUR1, NOP14, NOS2, NOS3, NOSIP, NOX5, NOXA1, NOXO1, NOXRED1,
NPAS1, NPAS4, NPBWR2, NPFFR1, NPM3, NPPB, NPPC, NPW, NR1I2, NR1I3, NRARP, NRDE2, NRG3, NRIP2, NRROS, NRXN1, NRXN2, NSMAF, NT5C1A, NTN3, NTNG2, NTRK1, NTSR2, NUDT1, NUDT22,
NXF3, NXNL1, NXPH3, NXT2, NYX, OASL, OAZ2, OBSL1, OCA2, OCM2, ODAD1, OLFML2A, OMP, OOSP2, OPLAH, OPRD1, OPRL1, OR10H1, OR2K2, OR3A3, OR51E2, OR7A10, OR7A5, ORMDL2, ORMDL3,
OS9, OSBPL10, OSBPL11, OSGIN1, OSM, OSR1, OTOF, OTOR, OTOS, OTUD7A, OTX1, OVOL3, OXCT2, OXT, P2RX2, P2RX3, P2RY2, P2RY8, P3H4, P4HA2, PACSIN3, PADI3, PAEP, PAFAH1B3, PAGE1,
PAM16, PAOX, PARD6G, PARP10, PARVB, PAX1, PAX3, PAX5, PAXX, PBDC1, PBX2, PCBP3, PCDH1, PCDH17, PCDH9, PCDHA10, PCDHB5, PCDHGA1, PCDHGA3, PCDHGC5, PCP2, PCSK1N, PDCD1, PDE2A, PDE6A,
PDE6B, PDGFB, PDGFC, PDLIM1, PDLIM4, PDLIM7, PDZD9, PDZK1IP1, PERM1, PET100, PEX11G, PFDN2, PFDN4, PFKL, PGAM2, PGD, PGGHG, PGK2, PGLYRP2, PGM5, PHETA1, PHEX, PHF1, PHF19, PHKG1,
PHOSPHO1, PHYHIP, PIMREG, PIN1, PIR, PITPNM1, PITX3, PKDREJ, PKP3, PLA1A, PLA2G2E, PLAC8, PLAGL1, PLCH2, PLD4, PLEKHA4, PLEKHB1, PLEKHG3, PLEKHG5, PLEKHH3, PLEKHN1, PLIN4, PLK4, PLK5, PLLP,
PLPPR3, PLSCR2, PLTP, PLXNA1, PLXNA3, PMAIP1, PMEL, PMVK, PNMA3, PNMA6A, PNMT, PNPLA5, PNRC2, PODXL2, POLD4, POLN, POLR2J, POLR2L, POLR3E, POLR3G, POLRMT, POU2AF1, POU2AF2, POU3F3, POU3F4,
POU4F3, POU5F1B, PPDPF, PPEF1, PPHLN1, PPIL4, PPIP5K2, PPM1J, PPOX, PPP1R12C, PPP1R14A, PPP1R1C, PPP1R35, PPP1R37, PPP1R3F, PPP1R9B, PPP2R2C, PRAC1, PRAM1, PRAME, PRAMEF12, PRAP1, PRDM13, PRDM15, PRDM16,
PRDM6, PRDM8, PRDX5, PREX1, PRG2, PRICKLE3, PRKD1, PRLH, PRM3, PROCR, PROKR2, PROM1, PROSER2, PRPF19, PRPS1, PRPS1L1, PRR34, PRR5, PRRG2, PRRT2, PRRX2, PRSS21, PRSS22, PRSS37, PRTFDC1,
PRTN3, PRXL2A, PSCA, PSEN2, PSENEN, PSG5, PSKH1, PSMB10, PSMD3, PSPN, PTGDR2, PTGR1, PTH1R, PTP4A3, PTPN5, PTPN6, PTPRCAP, PTPRH, PTTG2, PVALB, PWWP2B, PYCARD, PYDC1, PYGM, PYGO2,
PYM1, PYY, QTRT1, RAB11A, RAB17, RAB21, RAB23, RAB31, RAB33A, RAB35, RAB37, RAB39B, RAB3A, RAB40A, RAB40AL, RAB40B, RAB40C, RAB5C, RABGEF1, RAC3, RAD18, RAD21, RAET1E, RAG1, RAG2,
RAI1, RANBP1, RAP1GAP2, RAP2B, RASD1, RASD2, RASEF, RASGEF1C, RASGRP2, RASGRP3, RASSF2, RASSF6, RAVER2, RBBP8NL, RBFOX3, RBM38, RBP2, RBP4, RBPJL, RCAN1, RCBTB2, RCOR2, RCVRN, RDH10, REC114,
RELB, REM2, REN, REPIN1, RESF1, RETN, REX1BD, RFPL3S, RFWD3, RGL4, RGMA, RGPD5, RGS13, RGS19, RGS8, RGS9BP, RHBDF1, RHBG, RHOD, RHOF, RHOJ, RHOV, RIC3, RIMS2, RIMS4,
RIN3, RINT1, RIOK2, RIPK4, RIPOR3, RIT2, RNASE3, RNASE4, RNF121, RNF175, RNF181, RNF183, RNF187, RNF207, RNF215, ROM1, ROMO1, RPAP3, RPH3AL, RPL36, RPLP1, RPP30, RPRD1A, RPRML, RPS6KB2,
RPUSD3, RRAD, RRAS, RRBP1, RSAD2, RSPO1, RSPO4, RTKN, RTL3, RTN4R, RUBCNL, RUNX1, RUNX1T1, RUNX3, RXRG, RYR1, S100A14, S100A4, S100A6, S100P, S1PR4, S1PR5, SACK1E, SACK1F, SAG,
SALL4, SAMD11, SAMD9L, SAT2, SCAMP4, SCAPER, SCARF2, SCG5, SCGB2A1, SCGB3A1, SCGN, SCLT1, SCNN1B, SCNN1D, SCP2D1, SCRT1, SCTR, SCUBE1, SDF2L1, SDHAF4, SDHC, SDK1, SDR42E1, SDSL, SEC14L4,
SEC24B, SEL1L2, SELENBP1, SELENOW, SELL, SEMA3B, SEMA3F, SEMA4A, SEMA6B, SENP6, SEPTIN12, SERINC2, SERP2, SERPINA5, SERPINB13, SERPINB2, SERPINB6, SFRP1, SFRP4, SGCE, SGSH, SH2B2, SH3BGRL3, SH3BP4, SH3BP5,
SHANK1, SHB, SHF, SHH, SHISA2, SHISA8, SHTN1, SIGIRR, SIGLEC10, SIGLEC8, SIGLEC9, SIK1, SIM2, SIPA1L2, SIRPG, SIT1, SIX1, SIX5, SKIC2, SLAMF8, SLC12A9, SLC13A4, SLC15A3, SLC16A11, SLC16A5,
SLC16A8, SLC18A1, SLC18A2, SLC18A3, SLC19A1, SLC19A4P, SLC20A2, SLC22A15, SLC22A2, SLC22A6, SLC22A7, SLC25A22, SLC27A6, SLC28A1, SLC2A4, SLC2A4RG, SLC30A5, SLC33A2, SLC34A1, SLC34A3, SLC35E2B, SLC35G1, SLC37A2, SLC38A10, SLC38A11,
SLC38A5, SLC38A9, SLC39A4, SLC39A5, SLC39A6, SLC39A7, SLC44A4, SLC45A2, SLC4A3, SLC4A5, SLC52A1, SLC5A2, SLC5A5, SLC66A1, SLC67A1, SLC6A4, SLC6A8, SLC7A4, SLC7A9, SLC9A2, SLCO1B3, SLCO6A1, SLIT3, SLX9, SMAD6,
SMDT1, SMIM22, SMIM24, SMOC2, SMPD3, SMTNL1, SMTNL2, SMUG1, SNAI1, SNAP25, SNRNP200, SNRNP70, SNRPF, SNX20, SOCS1, SOCS3, SOX1, SOX21, SOX30, SPACA3, SPAG1, SPAG7, SPATA19, SPATA3, SPATA46,
SPATA6, SPATC1, SPATC1L, SPEF1, SPEM1, SPINK13, SPINK2, SPINK4, SPINK6, SPINT2, SPMAP1, SPMIP2, SPN, SPNS1, SPRED3, SPTB, SPTBN2, SPTBN4, SRC, SRGAP2C, SRGN, SRMS, SRPK3, SRXN1, SRY,
SSBP4, SSNA1, SSTR3, SSTR5, ST3GAL2, ST3GAL4, ST6GALNAC4, ST8SIA2, ST8SIA5, STAC3, STARD3, STEEP1, STING1, STK32C, STPG4, STUM, STX11, STX1A, STX5, SULT2B1, SURF2, SUSD3, SVOPL, SYDE2, SYMPK,
SYNGR3, SYP, SYT12, SYT6, SYT8, TACSTD2, TAF9B, TAFA1, TAMALIN, TASL, TBC1D28, TBKBP1, TBL1Y, TBX1, TBX15, TBX18, TBX2, TBX4, TCAP, TCEA2, TCF25, TCF7L1, TCIRG1, TEAD2, TEC,
TEDC1, TENM2, TENM3, TEPSIN, TES, TEX101, TEX14, TEX28, TEX38, TEX44, TFAP2B, TFAP2C, TFCP2, TFCP2L1, TFDP3, TFF2, TFPT, TGFB2, TGM7, TH, THAP7, THBS4, THEMIS, THEMIS2, THY1,
TIE1, TIGIT, TIMD4, TIMM10, TIMP1, TIMP4, TLCD3B, TLR2, TLR9, TLX2, TM4SF5, TM7SF2, TMA16, TMC6, TMEM114, TMEM120A, TMEM121, TMEM130, TMEM134, TMEM139, TMEM141, TMEM145, TMEM150A, TMEM150B, TMEM160,
TMEM168, TMEM170B, TMEM175, TMEM181, TMEM182, TMEM184A, TMEM190, TMEM204, TMEM208, TMEM217, TMEM235, TMEM238, TMEM255B, TMEM256, TMEM258, TMEM266, TMEM270, TMEM38A, TMEM59L, TMEM61, TMEM87B, TMF1, TMPRSS11E, TMPRSS2, TMPRSS5,
TMSB10, TMTC2, TMUB1, TNFRSF10A, TNFRSF10C, TNFRSF10D, TNFRSF18, TNFRSF1A, TNFRSF1B, TNFRSF25, TNFRSF4, TNFRSF9, TNFSF13, TNK2, TNNC2, TNNI1, TNNI2, TNNI3, TNNT1, TNXB, TOM1, TOR4A, TP53I11, TP53I13, TP53I3,
TP73, TPCN1, TPGS1, TPO, TPPP3, TPSAB1, TPSB2, TPSD1, TPSG1, TRAF7, TRANK1, TRAPPC1, TRAPPC13, TRAPPC3, TRAPPC3L, TRAPPC5, TRARG1, TREH, TREML1, TREML4, TRIM17, TRIM22, TRIM31, TRIM36, TRIM54,
TRIM65, TRIM7, TRIP10, TRIR, TRMT1, TRMT1L, TRMT2B, TRMU, TRNP1, TRPC7, TRPM5, TRPT1, TRPV3, TRPV4, TSNARE1, TSPAN4, TSPAN8, TSPEAR, TSPO, TSPYL6, TSSK1B, TSSK2, TSSK6, TST, TSTD1,
TTC14, TTC36, TTC39A, TTC9B, TTLL10, TTYH2, TULP1, TUSC1, TWF1, TWIST1, TYROBP, UBALD2, UBAP1L, UBE2J2, UBE2S, UBL5, UBXN6, UCN, UCP2, UFM1, UFSP1, UGT1A1, UGT3A1, UNC13D, UNC5A,
UNC93B1, UPK3A, UPP2, UQCC2, USHBP1, USP16, USP44, UTP20, UTP23, VAMP1, VAMP5, VAMP8, VASH1, VAV3, VAX2, VCAN, VENTX, VHL, VMO1, VPREB3, VSIG2, VSIR, VSTM2L, VWA1, VWA5B1,
VWA7, WDR13, WDR82, WDR90, WDR97, WFDC11, WFDC2, WFIKKN2, WIPF1, WNT1, WNT10A, WNT11, WNT4, WNT5B, WNT7A, WNT7B, WNT9B, WTIP, XAB2, XRRA1, YIF1B, YIPF2, YPEL2, ZAN, ZBP1,
ZBTB12, ZBTB16, ZBTB2, ZBTB32, ZBTB46, ZC2HC1B, ZC3H7A, ZCCHC13, ZCCHC3, ZDHHC1, ZDHHC18, ZDHHC24, ZEB1, ZER1, ZFAND1, ZFAND4, ZFR2, ZG16B, ZGRF1, ZIC1, ZNF205, ZNF214, ZNF229, ZNF275, ZNF316,
ZNF324B, ZNF331, ZNF350, ZNF358, ZNF366, ZNF385C, ZNF425, ZNF426, ZNF428, ZNF446, ZNF467, ZNF470, ZNF485, ZNF510, ZNF517, ZNF524, ZNF530, ZNF536, ZNF540, ZNF571, ZNF593, ZNF683, ZNF700, ZNF711, ZNF717,
ZNF75D, ZNF771, ZNF793, ZNF800, ZNF808, ZNF837, ZNF846, ZNF865, ZNHIT2, ZNRD2, ZP2, ZSCAN1, ZSCAN10, ZSWIM4, ZYG11A

Targets supported by Microarrays, PAR-CLIP (45):
- TMEM259 (transmembrane protein 259)
- TNPO3 (transportin 3)
- ZNF678 (zinc finger protein 678)
- SLC75A1 (solute carrier family 75 member 1)
- PUS7L (pseudouridine synthase 7 like)
- PSMB8 (proteasome 20S subunit beta 8)
- UGCG (UDP-glucose ceramide glucosyltransferase)
- BCLAF3 (BCLAF1 and THRAP3 family member 3)
- TMED9 (transmembrane p24 trafficking protein 9)
- FBXO43 (F-box protein 43)
- RERE (arginine-glutamic acid dipeptide repeats)
- OST4 (oligosaccharyltransferase complex subunit 4, non-catalytic)
- SLC30A1 (solute carrier family 30 member 1)
- S1PR2 (sphingosine-1-phosphate receptor 2)
- TENT2 (terminal nucleotidyltransferase 2)
- H2AC4 (H2A clustered histone 4)
- RIN2 (Ras and Rab interactor 2)
- LSR (lipolysis stimulated lipoprotein receptor)
- ICOS (inducible T cell costimulator)
- U2AF2 (U2 small nuclear RNA auxiliary factor 2)
- CSH1 (chorionic somatomammotropin hormone 1)
- DPYD (dihydropyrimidine dehydrogenase)
- DTX3 (deltex E3 ubiquitin ligase 3)
- SF1 (splicing factor 1)
- DRAP1 (DR1 associated protein 1)
- MAU2 (MAU2 sister chromatid cohesion factor)
- TRIB1 (tribbles pseudokinase 1)
- PTMS (parathymosin)
- PLAAT4 (phospholipase A and acyltransferase 4)
- EMP3 (epithelial membrane protein 3 (MAM blood group))
- ZNF703 (zinc finger protein 703)
- S100A2 (S100 calcium binding protein A2)
- MBTD1 (mbt domain containing 1)
- ANKRD11 (ankyrin repeat domain 11)
- CAPN7 (calpain 7)
- SNX29 (sorting nexin 29)
- PERP (p53 apoptosis effector related to PMP22)
- MEA1 (male-enhanced antigen 1)
- SPINDOC (spindlin interactor and repressor of chromatin binding)
- APBB1 (amyloid beta precursor protein binding family B member 1)
- NDUFAF3 (NADH:ubiquinone oxidoreductase complex assembly factor 3)
- RPS4Y1 (ribosomal protein S4 Y-linked 1)
- CACNA1I (calcium voltage-gated channel subunit alpha1 I)
- PLAU (plasminogen activator, urokinase)
- CREB3L3 (cAMP responsive element binding protein 3 like 3)

Targets supported by Microarrays, PAR-CLIP, RNA-Seq (1):
CASP2

Targets supported by Microarrays, RNA-Seq (3):
MTAP NCOA5 SSTR1

Targets supported by Microarrays, qCLASH (3):
HIC1, NOX1, NR2F6

Targets supported by PAR-CLIP (335):
AAGAB, ABCF3, ABHD12, ADAMTSL1, AGAP1, ALDH9A1, ALG3, ANKAR, ANXA4, AOC2, AP1B1, AQP11, AREL1, ARL15, ARL6IP1, ATF7IP, ATOSA, ATP2C1, ATP5F1B, ATP5MC2, ATXN1, ATXN7-1, BAHCC1, BAK1, BCAR3,
BCORL1, BICD1, BLM, BRD10, BRD4, C11orf58, C1orf210, C1QTNF3, CAPN2, CASTOR1, CBFB, CBL, CCDC18, CCT3, CD276, CD59, CD74, CDC42EP3, CDC5L, CDK4, CHRNA10, CIP2A, CISH, CLDND1, CLSTN1,
CLTA, COMTD1, COPS7B, CPEB4, CPSF3, CREBBP, CSH2, CTSC, CUX1, CYB5R4, CYFIP2, DCTN2, DDX5, DENND2D, DERL2, DGLUCY, DLST, DNAH6, DPF2, E2F3, E2F7, EAF1, ECE1, EDEM1, EEF2,
EIF5, ELOA, ELOVL1, EMSY, EP300, EPS8L1, ERCC6, ETV3, ETV6, EXOC2, FAF1, FAM135A, FBRS, FCMR, FEM1B, FHIP1A, FHL1, FIGN, FIP1L1, FOS, FOXN2, GABPA, GEMIN4, GIGYF2, GINM1,
GINS1, GMDS, GOLGA3, GPAT4, GPATCH2L, GPBP1L1, GPI, GSK3A, H4C8, HACE1, HADHB, HARS1, HAUS3, HCFC1, HIVEP1, HMGA1, HNRNPA2B1, HNRNPAB, HNRNPH3, ICMT, IGBP1, IMP4, IPO4, IREB2, ITGAV,
ITPR3, ITPRID2, JAG1, JCAD, KCMF1, KDM2A, KDM6A, KDM7A, KHNYN, KIF3B, KLHDC3, KLHL18, KRIT1, KRT18, LAD1, LAMA5, LASP1, LEPROTL1, LIN52, LRCH1, LRIF1, MACIR, MAML1, MAN2B1, MANBAL,
MARCHF1, MARCHF2, MCL1, MDC1, MEAF6, MED13, MIER1, MITD1, MKI67, MKRN1, MLF2, MORC3, MPLKIP, MT-ND4, MTHFD2, MUC5B, MYLIP, N4BP2L1, NANP, NCLN, NCOA1, NDUFAF4, NES, NFKBID, NKRF,
NMD3, NR3C1, NUBP2, NUP188, NUP210, NUP58, NUP62, OAS2, OAS3, OTUB1, PCDHGA5, PDCL, PDE4B, PEAK1, PHF6, PHLPP2, PIGA, PIGB, PIGR, PIGT, PIK3C2B, PIP5K1A, PIWIL1, PKHD1L1, PMEPA1,
PPIE, PPP2R2A, PPP6R3, PRCC, PRDM1, PRDM4, PRKRIP1, PTK7, PTPN4, PTTG1IP, RAB1A, RAB8B, RAN, RAPGEF1, RBBP7, RETREG2, RICTOR, RIMS3, RNF139, RNF19A, RNF38, RPL15, RPL37, RPL8, RPS11,
RPS28, RPS6, RTL8C, RTN4, SACK1D, SCAMP1, SCP2, SDCBP, SEC22C, SEC61A1, SEMA4F, SERINC3, SETD7, SFPQ, SH3RF1, SIGMAR1, SIN3A, SLC1A5, SLC25A19, SLC29A1, SLC39A1, SLC4A8, SMG8, SMIM7, SMYD5,
SNAP23, SND1, SNX16, SNX30, SOCS7, SPOPL, SPPL3, SPRED1, SQLE, SSH1, STAT1, STK40, STMN1, STUB1, STYX, TAB2, TAF1, TAF1C, TAF9, TANK, TAPBP, TASOR, TATDN2, TAX1BP1, TCF20,
TLCD5, TMEM101, TMEM170A, TMEM185B, TMEM39A, TMEM97, TNFRSF10B, TNRC6A, TP53, TPM4, TRERF1, TRIM4, TROAP, TSC22D1, TUBA1C, UBA1, UBE2A, UBE2N, UBIAD1, UBN1, UBQLN1, UBR4, UNC13C, UPRT, USF3,
USP12, USP32, USP34, USP36, VPS45, VPS53, WASL, WWTR1, XPO7, XRCC3, YRDC, YY1AP1, ZBTB20, ZC3H12C, ZCCHC7, ZDBF2, ZDHHC3, ZFHX3, ZFP91, ZFYVE27, ZMYM1, ZNF121, ZNF253, ZNF260, ZNF43,
ZNF430, ZNF451, ZNF587, ZNF605, ZNF675, ZNF708, ZNF791, ZNF805, ZNF90, ZW10

Targets supported by PAR-CLIP, RNA-Seq (3):
- BZW1 (basic leucine zipper and W2 domains 1)
- PMF1 (polyamine modulated factor 1)
- TMEM167A (transmembrane protein 167A)

Targets supported by RNA-Seq (33):
- BRK1 (BRICK1 subunit of SCAR/WAVE actin nucleating complex)
- SENP2 (SUMO specific peptidase 2)
- NEMP1 (nuclear envelope integral membrane protein 1)
- FRMD8 (FERM domain containing 8)
- ITGB3 (integrin subunit beta 3)
- SERPINE1 (serpin family E member 1)
- SRPRB (SRP receptor subunit beta)
- RNF26 (ring finger protein 26)
- GLS (glutaminase)
- MYOCD (myocardin)
- NIPSNAP3A (nipsnap homolog 3A)
- LIFR (LIF receptor subunit alpha)
- PLCXD2 (phosphatidylinositol specific phospholipase C X domain containing 2)
- TNFAIP8 (TNF alpha induced protein 8)
- PNPO (pyridoxamine 5'-phosphate oxidase)
- NPIPA8 (nuclear pore complex interacting protein family member A8)
- POFUT1 (protein O-fucosyltransferase 1)
- ARL5A (ARF like GTPase 5A)
- FAT4 (FAT atypical cadherin 4)
- DDAH1 (dimethylarginine dimethylaminohydrolase 1)
- PPP2R1B (protein phosphatase 2 scaffold subunit Abeta)
- CPM (carboxypeptidase M)
- ADGRE5 (adhesion G protein-coupled receptor E5)
- PITPNM3 (PITPNM family member 3)
- SLC26A2 (solute carrier family 26 member 2)
- ADAM19 (ADAM metallopeptidase domain 19)
- MOB1B (MOB kinase activator 1B)
- GLP2R (glucagon like peptide 2 receptor)
- MYORG (myogenesis regulating glycosidase)
- PID1 (phosphotyrosine interaction domain containing 1)
- HTR1D (5-hydroxytryptamine receptor 1D)
- KCTD16 (potassium channel tetramerization domain containing 16)
- MED20 (mediator complex subunit 20)

Targets supported by Western Blot (1):
- IRAK2 (interleukin 1 receptor associated kinase 2)

Targets supported by qCLASH (15):
- RTRAF (RNA transcription, translation and transport factor)
- LOC112694756 (uncharaterized LOC112694756)
- SLC6A14 (solute carrier family 6 member 14)
- GNAI3 (G protein subunit alpha i3)
- MT-CO1 (mitochondrially encoded cytochrome c oxidase I)
- MT-ND5 (mitochondrially encoded NADH dehydrogenase 5)
- TMEM256-PLSCR3 (TMEM256-PLSCR3 readthrough (NMD candidate))
- NOL4L (nucleolar protein 4 like)
- MDM2 (MDM2 proto-oncogene)
- CTAGE8 (CTAGE family member 8)
- CDC25A (cell division cycle 25A)
- DDX52 (DExD-box helicase 52)
- SLC40A1 (solute carrier family 40 member 1)
- NHLRC2 (NHL repeat containing 2)
- MT-CO2 (mitochondrially encoded cytochrome c oxidase II)

microRNA: hsa-miR-146a-5p
